Organism: Homo sapiens
Source: Harmonizome dataset KEA Substrates of Kinases
Set type: kinase
Association: substrate-kinase associations from low-throughput or high-throughput phosphoproteomics data
Measurement: association by data aggregation

Genes (2):
FLNA, TCAP

Gene list: TTN
titin. This gene encodes a large abundant protein of striated muscle. The product of this gene is divided into two regions, a N-terminal I-band and a C-terminal A-band. The I-band, which is the elastic part of the molecule, contains two regions of tandem immunoglobulin domains on either side of a PEVK region that is rich in proline, glutamate, valine and lysine. The A-band, which is thought to act as a protein-ruler, contains a mixture of immunoglobulin and fibronectin repeats, and possesses kinase activity. An N-terminal Z-disc region and a C-terminal M-line region bind to the Z-line and M-line of the sarcomere, respectively, so that a single titin molecule spans half the length of a sarcomere. Titin also contains binding sites for muscle associated proteins so it serves as an adhesion template for the assembly of contractile machinery in muscle cells. It has also been identified as a structural protein for chromosomes. Alternative splicing of this gene results in multiple transcript variants. Considerable variability exists in the I-band, the M-line and the Z-disc regions of titin. Variability in the I-band region contributes to the differences in elasticity of different titin isoforms and, therefore, to the differences in elasticity of different muscle types. Mutations in this gene are associated with familial hypertrophic cardiomyopathy 9, and autoantibodies to titin are produced in patients with the autoimmune disease scleroderma. [provided by RefSeq, Feb 2012] (NCBI Entrez Gene Database, 7273)
Link: http://www.ncbi.nlm.nih.gov/gene/7273
